Organism: Homo sapiens
Source: Human Phenotype Ontology gene annotations

Genes with this phenotype in their diseases (10):
- CD28 (CD28 molecule): Sézary syndrome (ORPHA:3162, frequent)
- CTLA4 (cytotoxic T-lymphocyte associated protein 4): Sézary syndrome (ORPHA:3162, frequent)
- DCLRE1C (DNA cross-link repair 1C): Omenn syndrome (OMIM:603554, 1/1)
- DMRT2 (doublesex and mab-3 related transcription factor 2): spondylocostal dysostosis 7 (OMIM:621523, 1/1)
- POMP (proteasome maturation protein): proteasome-associated autoinflammatory syndrome 2 (OMIM:618048, 2/2)
- RAG1 (recombination activating 1): Omenn syndrome (OMIM:603554, 1/1)
- RAG2 (recombination activating 2): Omenn syndrome (OMIM:603554, 1/1)
- RNU6ATAC (RNA, U6atac small nuclear): Mendez-Johnson immunoneurologic syndrome (OMIM:621585, 1/1)
- TNFRSF1B (TNF receptor superfamily member 1B): Sézary syndrome (ORPHA:3162, frequent)
- ZAP70 (zeta chain of T cell receptor associated protein kinase 70): autoimmune disease, multisystem, infantile-onset, 2 (OMIM:617006, 2/2)

Phenotype: Increased CD4:CD8 ratio
An abnormal elevation of the relative proportion of CD4+ to CD8+ T cells.
Identifier: HP:0033221
Parent terms: is a Abnormal CD4:CD8 ratio
